Organism: Homo sapiens
Source: miEAA, miRTarBase mature

microRNAs (22):
hsa-miR-1321, hsa-miR-4756-5p, hsa-miR-6873-5p, hsa-miR-6127, hsa-miR-423-5p, hsa-miR-6129, hsa-miR-6730-5p, hsa-miR-25-5p, hsa-miR-4739, hsa-miR-6133, hsa-miR-6499-3p, hsa-miR-4537, hsa-miR-6516-5p, hsa-miR-455-3p, hsa-miR-4695-5p, hsa-miR-7160-3p, hsa-miR-665, hsa-miR-4510, hsa-miR-7106-5p, hsa-miR-6840-3p, hsa-miR-6130, hsa-miR-766-5p

microRNA set: FAAH
